Organism: Mus musculus
Source: MSigDB 2026.2.Mm, Mammalian Phenotype Ontology

Members (6):
Asl, Ift27, Igf1r, Raf1, Rela, Sgk3

Gene set: MP_SMALL_HAIR_FOLLICLES
reduced size of the invagination of the epidermis from which the hair shaft develops
Exact source: MP:0000380
